# resistance to chemicals: decreased (EGTA)

Organism: Candida albicans SC5314
Source: Candida Genome Database phenotype annotations

Genes whose perturbation gives this phenotype (1):
- PMR1 (Ca(2+)/Mn(2+)-transporting P-type ATPase): null, homozygous diploid, classical genetics PMID:15843378

Parent terms: is a resistance to chemicals: decreased
